Organism: Mus musculus
Source: CellMarker 2.0
Tissue: Undefined
Condition: Atypical teratoid/rhabdoid tumor

Marker genes (1):
- Epcam (epithelial cell adhesion molecule): experiment (PMID 31848709)

Cell type: Epithelial cell, Undefined, Atypical teratoid/rhabdoid tumor
Cell Ontology: CL:0000066
Papers: Macrophage-tumor cell interaction promotes ATRT progression and chemoresistance. Acta neuropathologica 2019 (PMID 31848709)
